RELB (RELB proto-oncogene, NF-kB subunit)
Homo sapiens, ChEA3 tissue library, colon

Content: genes co-expressed with the factor in samples of this tissue

Co-expressed genes (300):
NFKB2, PHF1, FBRS, PIM1, MAP3K11, RALGDS, KDM2A, EML3, ARRDC2, TNK2, TYK2, STAT5A, RFX1, PIM3, EEIG1, TMEM259, MAPKAPK2, PRR14, MYO9B, RGCC, RNPEPL1, AKAP17A, REXO1, PRKD2, JUND,
CRTC2, NR1H2, FLOT1, MAP2K3, IL4R, IRF1, SH3TC1, MICAL1, FAM193B, TNIP1, PITPNM1, ICOS, RELA, MIDN, RNF19B, USF2, FURIN, GSDMD, SOCS1, SLC9A8, BCL3, VAMP2, KLF2, PPP6R1, TAP2,
PGAP6, OTUD5, ARID5A, CIC, HAPLN3, SHFL, KMT2B, AP5Z1, EFHD2, RNF31, MKNK2, JAK3, CSK, TSPYL2, SELENOO, SLC25A28, PLEKHM2, ADGRE5, PCED1A, YPEL5, CLASRP, MBD6, DENND4B, ABHD17A, PTK2B,
TMC6, TNFAIP2, RAB4B, VPS9D1, ZMIZ2, ARHGAP4, IFITM5, TNFAIP3, RP11-2C24.9, TINF2, RAB24, PPP2R5B, LMF2, CSNK1G2, RARA, NXF1, KDM6B, SLC66A2, ATG2A, HDAC7, UBXN6, FAM89B, TNIP2, CHST2, DENND1C,
CCDC88B, RHOT2, RAPGEF1, EHBP1L1, IQCN, CSRNP1, CHKB-CPT1B, CLCN7, IFNGR2, BTG1, NFATC2, PNPLA2, PNKP, LRCH4, SLC15A3, TAFAZZIN, GRAMD1A, CARMIL2, MXD4, SCARF1, TUBGCP6, RASAL3, USP20, NADK, SOCS3,
SBNO2, VPS16, ORAI1, PPP1R2C, SEMA4D, VSIR, ZNF276, GRK2, TESK1, EGLN2, MOB3A, PLEKHO2, RELT, RNF44, HLA-A, ATP13A1, DBNL, CYBC1, TOM1, IRF3, NFKBIE, METRNL, SLC38A10, MGAT1, HEXD,
RXRB, PPP6R2, ALDH16A1, RGL2, POFUT2, SIPA1, ETS1, NLRC5, CARD11, ARHGEF1, MRTFA, TAGAP, PNPLA6, ARPC4, PARP10, MAFK, ARPC1B, STING1, PREX1, ACAP1, PRKCD, HECA, ARHGEF2, RP11-326C3.4, GNB2,
CSNK1D, KSR1, HSH2D, VPS28, MBOAT7, THBD, ARHGAP45, SKIC2, CCM2, BRD4, TNFRSF1B, HPS1, HCLS1, MOB2, NFATC1, SLC25A25, BICRA, ANKRD13D, ZNF524, ADAMTS10, ACAP3, GBP2, VPS37C, PIK3IP1, IL18RAP,
HDAC10, IQSEC1, PGGHG, ZNF513, CCND3, SF1, YJU2B, SLC8B1, ADORA2A, FBXW5, PLK3, RASSF1, STAT5B, CAMTA2, CORO7, PIP4P1, ATG13, CXCR5, PDCD1, ZNF865, FZR1, SNRNP70, CACNA1I, LAPTM5, CXorf65,
FHIP2B, MCL1, GAK, BCL2L11, DENND3, AMDHD2, WDR45, RXRA, ARFGAP1, N4BP1, TYMP, CPT1B, SRGN, PER1, STK10, ARSA, CC2D1B, CTDSP1, VAV1, R3HDM4, IFI16, UBC, RNF149, OGFR, DGKZ,
ZC3H12D, RHOH, ANXA11, KLF6, SLC12A7, CTDNEP1, PBX2, BTN3A3, YPEL3, PIGQ, ARRDC1, RP11-274B21.3, ATP2A3, MAP4K1, SUSD6, BTK, TMEM86B, FBRSL1, ARHGAP27, KLRB1, CPNE5, FLOT2, MAP2K2, BTN3A1, IKBKE,
ULK1, IFI30, AP5B1, MAN2B1, SUN2, PIM2, CDIPT, TICAM1, UPK3BL1, RHOG, DTX1, RUNX3, SEPTIN9, FAM229A, ATXN7L3, GPAA1, CCDC88C, TBC1D10B, ZFTRAF1, SLC44A2, PBXIP1, PLA2G4B, STARD3, SSBP4, ITGAL
